# NR2C2 (nuclear receptor subfamily 2 group C member 2) (part 3 of 3)

Organism: Homo sapiens
Source: GTRD 20.06
Method: at least one ChIP-seq meta-cluster of the factor in the promoter, -1000 to +100 bp from the transcription start site

Bound genes, continued:
PCDH12, PCDHA11, PCED1A, PCED1B, PCED1B-AS1, PCED1CP, PCGF2, PCGF3, PCID2, PCIF1, PCK1, PCK2, PCLAF, PCM1, PCNA, PCNP, PCNX3, PCNX4, PCNX4-DT, PCOLCE, PCSK6, PCSK6-AS1, PCTP, PCYT1A, PDAP1,
PDCD10, PDCD11, PDCD5, PDCD6, PDCD6IP, PDCD7, PDCL, PDCL3, PDE3A, PDE4C, PDE4DIPP6, PDE5A, PDE6B, PDE6D, PDE6G, PDE7A, PDE8A, PDF, PDGFRB, PDHB, PDIA5, PDIA6, PDIK1L, PDK1, PDK3,
PDP1, PDPK1, PDPR, PDPR2P, PDSS1, PDSS2, PDXK, PDZD11, PEAK1, PECAM1, PEF1, PELI1, PELO, PEMT, PEPD, PER1, PET100, PET117, PEX1, PEX12, PEX13, PEX14, PEX16, PEX2, PEX26,
PEX3, PEX39, PEX6, PFAS, PFDN4, PFDN5, PFDN6, PFKFB2, PFKFB3, PFKFB3-AS1, PFKM, PGAM1, PGAP3, PGAP4, PGBD2, PGBD4, PGD, PGGT1B, PGK1, PGLS, PGLS-DT, PGM2L1, PGM3, PGRMC2, PGS1,
PHACTR1, PHACTR2, PHACTR4, PHAX, PHB1, PHB2, PHC1, PHC3, PHF1, PHF10, PHF12, PHF13, PHF14, PHF19, PHF20L1, PHF23, PHF5A, PHF6, PHF8, PHIP, PHKA2, PHLDA3, PHLDB1, PHLDB3, PHLPP1,
PHPT1, PHRF1, PHTF1, PHTF2, PHYH, PHYHIPL, PHYKPL, PI4K2A, PI4KA, PIBF1, PICALM, PICK1, PIDD1, PIERCE1, PIERCE2, PIGA, PIGB, PIGBOS1, PIGC, PIGF, PIGG, PIGL, PIGO, PIGO-AS1, PIGP,
PIGT, PIGU, PIGX, PIH1D1, PIH1D2, PIK3C3, PIK3CA, PIK3CA-DT, PIK3CB, PIK3R1, PIK3R2, PIKFYVE, PIM1, PIM3, PIN4, PINK1, PINLYP, PIP4K2C, PIP4P1, PIP4P2, PIP5K1A, PIP5K1B, PIP5KL1, PIPOX, PITHD1,
PITPNA-AS1, PITPNM1, PITRM1, PIWIL1, PJA2, PKD1, PKD1L2, PKD2L2, PKHD1L1, PKIG, PKM, PKMYT1, PKN1, PKN2, PKN3, PKNOX1, PKP3, PKP4, PLA2G12B, PLA2G15, PLA2G6, PLAA, PLAAT3, PLAG1, PLAGL1,
PLAGL2, PLAT, PLAU, PLCD1, PLCD3, PLCG1, PLCH1, PLD3, PLEC, PLEKHA1, PLEKHA3, PLEKHA4, PLEKHA6, PLEKHA8, PLEKHA8P1, PLEKHB2, PLEKHF1, PLEKHJ1, PLEKHM3, PLEKHN1, PLEKHO1, PLGRKT, PLIN3, PLK3, PLK4,
PLK5, PLOD2, PLOD3, PLPP1, PLPP6, PLS1, PLSCR1, PLSCR3, PLXDC1, PLXNB3, PMAIP1, PMEL, PMPCA, PMPCB, PMS1, PMS2, PMS2CL, PMS2P4, PNISR, PNKD, PNKP, PNO1, PNP, PNPLA2, PNPLA4,
PNPLA6, PNPLA7, PNPO, PNPT1, PNRC1, PNRC1-DT, POC1B-GALNT4, POC5, PODNL1, POFUT1, POFUT2, POGK, POGLUT2, POGZ, POLB, POLD1, POLD3, POLDIP2, POLDIP3, POLE3, POLG2, POLH, POLK, POLL, POLQ,
POLR1A, POLR1B, POLR1G, POLR1H, POLR1HASP, POLR2B, POLR2D, POLR2F, POLR2G, POLR2H, POLR2K, POLR2L, POLR2M, POLR3A, POLR3B, POLR3C, POLR3D, POLR3F, POLR3GL, POLR3K, POM121, POM121C, POMGNT1, POMGNT2, POMP,
POMT1, POP1, POP4, POP5, POR, POU2AF1, POU6F2, POU6F2-AS1, PPARA, PPARG, PPAT, PPCDC, PPCS, PPFIA3, PPFIA4, PPFIBP1, PPHLN1, PPIB, PPID, PPIE, PPIH, PPIL2, PPIL3, PPIL4, PPIL6,
PPIP5K2, PPM1B, PPM1E, PPM1H, PPME1, PPOX, PPP1CA, PPP1CB, PPP1R10, PPP1R11, PPP1R12B, PPP1R12C, PPP1R13B, PPP1R13B-DT, PPP1R13L, PPP1R14B, PPP1R15A, PPP1R15B, PPP1R1C, PPP1R2, PPP1R21, PPP1R3E, PPP1R7, PPP1R9A-AS1, PPP1R9B,
PPP2R2B-IT1, PPP2R3B, PPP2R3C, PPP2R5A, PPP2R5B, PPP2R5E, PPP3CB-AS1, PPP3R1, PPP4C, PPP4R3A, PPP4R3B, PPP6C, PPP6R1, PPP6R3, PPRC1, PPT2, PPT2-EGFL8, PPTC7, PPWD1, PRAMENP, PRANCR, PRCC, PRCP, PRDM10, PRDM4,
PRDX1, PRDX2, PRDX4, PRDX5, PREB, PRELID1, PRELID2, PRELID3B, PREPL, PRICKLE3, PRIM1, PRIM2, PRIMPOL, PRKAB1, PRKACA, PRKACB, PRKAG1, PRKAR1B-AS2, PRKCE, PRKCH, PRKCI, PRKCSH, PRKD3, PRKD3-DT, PRKDC,
PRKG1-AS1, PRKN, PRKRIP1, PRLH, PRMT1, PRMT2IP, PRMT3, PRMT6, PRMT7, PRMT9, PRNP, PRORP, PRORSD1P, PROS1, PROSER1, PROSER3, PRP4K, PRPF3, PRPF31, PRPF38A, PRPF38B, PRPF39, PRPF39-DT, PRPF4, PRPF40A,
PRPF40B, PRPF6, PRPF8, PRPSAP1, PRR14, PRR14L, PRR29-AS1, PRR3, PRR7, PRRC1, PRRC2C, PRRG2, PRRT1, PRRT3, PRSS27, PRSS36, PRSS8, PRUNE1, PRXL2B, PSAP, PSCA, PSD3, PSEN1, PSEN2, PSENEN,
PSMA1, PSMA2, PSMA3-AS1, PSMA4, PSMA5, PSMA6, PSMB1, PSMB10, PSMB3, PSMB4, PSMB5, PSMB6, PSMB7, PSMC1, PSMC2, PSMC3IP, PSMC4, PSMC5, PSMC6, PSMD10, PSMD11, PSMD12, PSMD13, PSMD14, PSMD14-DT,
PSMD2, PSMD3, PSMD4, PSMD5, PSMD7, PSMD7-DT, PSMD8, PSMD9, PSME2, PSME3, PSME4, PSMF1, PSMG2, PSMG3, PSMG3-AS1, PSMG4, PSRC1, PSTK, PTAR1, PTBP1, PTBP2, PTCD1, PTCD2, PTCD3, PTDSS1,
PTDSS2, PTEN, PTGES2, PTGES2-DT, PTGES3L, PTGES3L-AARSD1, PTGR2, PTGR3, PTK2B, PTOV1, PTP4A2, PTPA, PTPMT1, PTPN1, PTPN12, PTPN22, PTPN23, PTPN23-DT, PTPN6, PTPRF, PTRH1, PTRH2, PTRHD1, PTS, PUDP,
PURA, PURB, PURPL, PUS1, PUS10, PUS7, PUS7L, PWP1, PXMP2, PXMP4, PXN, PYCARD-AS1, PYCR1, PYCR2, PYGM, PYM1, PYROXD1, PYROXD2, QARS1, QNG1, QRSL1, QSOX2, QTGAL, QTMAN, QTRT1,
QTRT2, R3HCC1, R3HCC1L, R3HDM1, R3HDM4, RAB10, RAB11A, RAB11B, RAB11B-AS1, RAB11FIP2, RAB14, RAB17, RAB17-DT, RAB18, RAB1A, RAB21, RAB24, RAB26, RAB27A, RAB29, RAB2A, RAB2B, RAB30, RAB30-DT, RAB33B,
RAB39A, RAB3GAP2, RAB3IL1, RAB3IP, RAB40B, RAB43, RAB4A-AS1, RAB5B, RAB5C, RAB5IF, RAB7A, RAB7B, RAB8B, RABEPK, RABGAP1L, RABGEF1, RABGGTB, RABIF, RABL3, RACGAP1, RACK1, RAD1, RAD17, RAD18, RAD23A,
RAD51, RAD51-AS1, RAD51AP1, RAD51AP2, RAD51C, RAD51D, RAD52, RAD54L, RAD9B, RAE1, RAET1K, RAF1, RAG2, RALA, RALBP1, RALGAPA2, RALGAPB, RALGPS1, RAMAC, RAMP1, RANBP1, RANBP10, RANBP17, RANBP2, RANBP9,
RANGAP1, RANGRF, RAP1GAP2, RAP2C, RAP2C-AS1, RAPGEF1, RAPGEF2, RAPGEF3, RAPGEF6, RAPGEFL1, RARB, RARG, RARS1, RARS2, RASA2-IT1, RASAL2, RASAL2-AS1, RASGRP3, RASGRP4, RASSF1, RASSF4, RASSF7, RAVER1, RB1, RB1-DT,
RB1CC1, RBAK, RBAK-RBAKDN, RBBP4, RBBP5, RBBP6, RBBP9, RBFA, RBIS, RBKS, RBL2, RBM15, RBM15B, RBM17, RBM18, RBM19, RBM23, RBM25, RBM26, RBM26-AS1, RBM28, RBM3, RBM34, RBM39, RBM4,
RBM41, RBM42, RBM47, RBM48, RBM4B, RBM6, RBM7, RBM8A, RBMS2, RBMX, RBMX2, RBPJ, RBSN, RBX1, RC3H2, RCBTB2, RCC1, RCC1L, RCE1, RCHY1, RCL1, RCN2, RCN3, RDH10, RDH12,
RDH13, RDH14, RECQL, RECQL5, REEP4, REL, REL-DT, RELA, RELCH, RELT, REM1, RENBP, REPIN1, RER1, RERE, REST, RETREG1, RETREG2, RETREG3, RETSAT, REV3L, REXO2, REXO4, REXO5, RFC3,
RFC4, RFC5, RFFL, RFKP2, RFNG, RFX2, RFX3, RFXANK, RGL2, RGL3, RGMB, RGP1, RGR, RGS3, RGS5, RGS6, RHBDD3, RHCE, RHD, RHOA, RHOB, RHOBTB3, RHOT1, RHOT2, RHPN1,
RHPN1-AS1, RIC8A, RIC8B, RIDA, RIF1, RILPL2, RIMBP2, RIMOC1, RIN1, RIN3, RIOK3, RIPOR1, RIPOR3-AS1, RIT1, RLF, RLIG1, RMC1, RMDN1, RMDN3, RMI2, RMND1, RMP24, RMP64, RN7SKP11, RN7SKP114,
RN7SKP141, RN7SKP160, RN7SKP175, RN7SKP192, RN7SKP222, RN7SKP226, RN7SKP242, RN7SKP91, RN7SL127P, RN7SL2, RN7SL296P, RN7SL329P, RN7SL337P, RN7SL346P, RN7SL388P, RN7SL414P, RN7SL444P, RN7SL452P, RN7SL49P, RN7SL521P, RN7SL598P, RN7SL635P, RN7SL692P, RN7SL705P, RN7SL706P,
RN7SL749P, RN7SL756P, RN7SL800P, RN7SL806P, RN7SL81P, RNA5SP136, RNA5SP181, RNA5SP185, RNA5SP21, RNA5SP234, RNA5SP241, RNA5SP34, RNA5SP448, RNA5SP481, RNA5SP527, RNA5SP60, RNA5SP72, RNA5SP89, RNA5SP90, RNASE9, RNASEH1, RNASEH1-DT, RNASEH2A, RNASEH2C, RND3,
RNF10, RNF113A, RNF115, RNF121, RNF123, RNF125, RNF130, RNF135, RNF139, RNF139-DT, RNF141, RNF145, RNF149, RNF166, RNF168, RNF185, RNF187, RNF19A, RNF20, RNF207, RNF208, RNF213-AS1, RNF217, RNF220, RNF25,
RNF26, RNF31, RNF34, RNF4, RNF5, RNF6, RNF8, RNFT1, RNFT1-DT, RNGTT, RNH1, RNMT, RNPEP, RNPS1, RNU1-19P, RNU11, RNU12, RNU4-44P, RNU4ATAC, RNU4ATAC6P, RNU5A-1, RNU5B-1, RNU5D-1, RNU5E-1, RNU5F-1,
RNU6-1, RNU6-1009P, RNU6-1018P, RNU6-1055P, RNU6-1131P, RNU6-1190P, RNU6-1276P, RNU6-160P, RNU6-169P, RNU6-2, RNU6-263P, RNU6-316P, RNU6-374P, RNU6-541P, RNU6-678P, RNU6-680P, RNU6-7, RNU6-700P, RNU6-781P, RNU6-8, RNU6-859P, RNU6-883P, RNU6-927P, RNU6-92P, RNU6-936P,
RNU6-951P, RNU6ATAC, RNU7-105P, RNU7-25P, RNU7-27P, RNU7-87P, RNVU1-14, RNVU1-15, RNVU1-19, RNVU1-21, RNVU1-27, RNVU1-28, RNVU1-3, RNVU1-4, RO60, ROBO2, ROGDI, ROMO1, RORA-AS1, RORC, RPA1, RPA2, RPA3, RPAIN, RPE,
RPF1, RPF2, RPGRIP1L, RPH3AL, RPIA, RPL10A, RPL10P15, RPL11, RPL12, RPL13, RPL13A, RPL15, RPL18, RPL18A, RPL21, RPL22, RPL23, RPL23A, RPL23AP51, RPL23AP77, RPL23AP79, RPL24, RPL26P29, RPL27, RPL27A,
RPL27P12, RPL28, RPL29, RPL3, RPL30, RPL31, RPL31P21, RPL31P24, RPL31P38, RPL32, RPL32P3, RPL34, RPL34-DT, RPL34P1, RPL35, RPL36, RPL36A, RPL36A-HNRNPH2, RPL36AL, RPL36P10, RPL36P6, RPL37, RPL37A, RPL37A-DT, RPL38,
RPL39, RPL4, RPL41, RPL5, RPL6, RPL7, RPL7A, RPL7L1, RPL7P18, RPL7P19, RPL8, RPL9, RPL9P17, RPLP1, RPLP2, RPLP2P4, RPP38, RPP38-DT, RPP40, RPPH1, RPRD1B, RPS11, RPS12, RPS12P17, RPS13,
RPS13P8, RPS14, RPS15, RPS15A, RPS16, RPS17, RPS18, RPS19, RPS19BP1, RPS20, RPS21, RPS21-DT, RPS23, RPS24, RPS25, RPS26, RPS27, RPS27A, RPS27AP4, RPS27L, RPS28, RPS29, RPS29P6, RPS2P13, RPS2P32,
RPS3, RPS3A, RPS3AP46, RPS4XP16, RPS4Y1, RPS5, RPS5P4, RPS6, RPS6KA1, RPS6KB1, RPS6KB2, RPS6KC1, RPS7, RPS8, RPSAP31, RPSAP65, RPTOR, RPUSD3, RRAS2, RREB1, RRM1, RRN3, RRP1, RRP12, RRP15,
RRP1B, RRP36, RRP8, RRP9, RRS1, RRS1-DT, RSAD1, RSBN1, RSBN1L, RSF1, RSL24D1, RSPH14, RSPH3, RSPRY1, RSRC1, RSRC2, RSRP1, RTEL1, RTEL1-TNFRSF6B, RTF2, RTL10, RTL8A, RTL8C, RTN4IP1, RTTN,
RUBCN, RUFY1, RUFY3, RUSC1, RUSF1, RUSF1-DT, RUVBL1, RWDD1, RWDD2B, RWDD4, RXFP4, RXRB, S100A1, S100A13, S100A16, S100A6, S100P, S100PBP, S100Z, S1PR4, SAAL1, SAC3D1, SACK1D, SACK1H, SACM1L,
SAFB2, SAMD10, SAMD8, SAMHD1, SAMM50, SAP18, SAP30, SAP30-DT, SAP30BP, SAP30L, SAP30L-AS1, SAR1B, SARAF, SARNP, SARS1, SARS2, SART1, SART3, SASS6, SAT1, SAT1-DT, SAT2, SAV1, SAXO2, SAYSD1,
SBK1, SBNO1, SBNO1-AS1, SBNO2, SCAF1, SCAF11, SCAMP1, SCAMP2, SCAMP3, SCAMP4, SCAND1, SCAND3, SCAP, SCARB2, SCARNA16, SCARNA17, SCARNA2, SCAT2, SCFD1, SCFD2, SCG3, SCG5, SCGB1A1, SCLY, SCML2,
SCN5A, SCN9A, SCNN1A, SCNN1B, SCO1, SCOC, SCP2, SCPEP1, SCRIB, SCRN2, SCRN3, SCUBE1, SCUBE1-AS1, SCUBE2, SCYL1, SDAD1, SDC3, SDCBP, SDCBP2, SDCBP2-AS1, SDCCAG8, SDF4, SDHA, SDHAF1, SDHAF3,
SDHAF4, SDHAP1, SDHAP3, SDHB, SDHC, SDHD, SDR39U1, SEC11A, SEC11C, SEC14L1, SEC16A, SEC22B, SEC23A, SEC23A-AS1, SEC23IP, SEC24A, SEC24C, SEC31A, SEC61A1, SEC61B, SEC61G, SEC61G-DT, SEC63, SECISBP2, SECISBP2L,
SECTM1, SEH1L, SEL1L, SELENBP1, SELENOF, SELENOH, SELENOI, SELENOOLP, SELENOP, SELENOT, SEM1, SEMA3G, SEMA4A, SEMA4B, SEMA4C, SEMA4D, SEMA4G, SENP1, SENP5, SENP7, SENP8, SEPTIN1, SEPTIN2, SEPTIN7P2, SEPTIN9,
SERBP1, SERINC2, SERINC3, SERINC5, SERP1, SERPINB1, SERPINB5, SERPINB6, SERPINB8, SERPINB9, SERPINC1, SERPINE1, SERPINH1, SERPINI1, SERTAD2, SERTAD3, SERTAD3-AS1, SESN1, SESN2, SESTD1, SET, SETD2, SETD3, SETD4, SETD5,
SETDB1, SETDB2, SETX, SEZ6, SF1, SF3A2, SF3A3, SF3B1, SF3B2, SF3B3, SF3B4, SF3B5, SF3B6, SFI1, SFMBT2, SFN, SFPQ, SFT2D2, SFT2D3, SFXN4, SFXN5, SGF29, SGO2, SGSM2, SGTA,
SH2B1, SH2B3, SH2D2A, SH2D6, SH2D7, SH3BGRL2, SH3BP5, SH3BP5L, SH3D19, SH3GL1, SH3TC1, SH3TC2-DT, SHARPIN, SHBG, SHC1, SHC3, SHC4, SHFL, SHH, SHLD1, SHLD3, SHOC1, SHOC2, SHPRH, SHQ1,
SHTN1, SIAH1, SIGIRR, SIGLEC17P, SIK3, SIKE1, SIMC1, SIPA1, SIPA1L3, SIRAL2, SIRT1, SIRT2, SIRT3, SIRT4, SIRT5, SIRT7, SIVA1, SIX1, SKA1, SKA3, SKIC2, SKIC3, SKIC8, SKIDA1, SKIL,
SKP1, SKP2, SLC11A2, SLC12A1, SLC12A2, SLC12A2-DT, SLC12A4, SLC12A6, SLC12A8, SLC15A4, SLC16A1, SLC16A3, SLC17A5, SLC17A7, SLC18B1, SLC19A2, SLC1A5, SLC1A6, SLC20A1, SLC22A2, SLC22A23, SLC22A31, SLC23A1, SLC24A1, SLC25A10,
SLC25A12, SLC25A13, SLC25A14, SLC25A15, SLC25A16, SLC25A17, SLC25A19, SLC25A20, SLC25A22, SLC25A25, SLC25A26, SLC25A28, SLC25A3, SLC25A30, SLC25A36, SLC25A37, SLC25A38, SLC25A4, SLC25A42, SLC25A44, SLC25A45, SLC25A46, SLC25A51, SLC25A53, SLC25A6,
SLC25A6P1, SLC26A4, SLC27A1, SLC27A3, SLC27A4, SLC27A5, SLC28A2-AS1, SLC2A1, SLC2A1-DT, SLC2A11, SLC2A13, SLC2A6, SLC2A9, SLC30A4, SLC30A5, SLC30A6, SLC30A6-DT, SLC30A6P1, SLC30A7, SLC30A9, SLC31A1, SLC31A2, SLC33A1, SLC33A2, SLC34A3,
SLC35A1, SLC35A2, SLC35A3, SLC35A4, SLC35A5, SLC35B1, SLC35B2, SLC35B4, SLC35C1, SLC35D1, SLC35E1, SLC35E3, SLC35F2, SLC35F6, SLC35G2, SLC35H1, SLC36A1, SLC37A3, SLC38A10, SLC38A6, SLC39A13, SLC39A13-AS1, SLC39A3, SLC39A6, SLC39A7,
SLC39A9, SLC3A2, SLC40A1, SLC41A1, SLC41A2, SLC44A1, SLC45A2, SLC45A4, SLC48A1, SLC49A3, SLC4A1AP, SLC4A2, SLC50A1, SLC5A6, SLC60A2, SLC60A2-DT, SLC66A1, SLC67A1, SLC68A1, SLC6A6, SLC71A2, SLC75A1, SLC7A5, SLC7A6OS, SLC7A7,
SLC7A8, SLC9A1, SLC9A3P2, SLC9A8, SLC9B1, SLCO2B1, SLCO3A1, SLF1, SLIRP, SLK, SLMAP, SLTM, SLU7, SLX4IP, SLX9, SMAD3, SMAD4, SMAD7, SMAGP, SMARCA2, SMARCA4, SMARCAD1, SMARCAD1-DT, SMARCD2, SMARCE1,
SMC2, SMC3, SMC4, SMC6, SMCHD1, SMCR8, SMG1P1, SMG1P3, SMG1P5, SMG5, SMG6, SMG7, SMG7-AS1, SMG8, SMIM10, SMIM12, SMIM13, SMIM14, SMIM14-DT, SMIM15, SMIM2-AS1, SMIM20, SMIM26, SMIM29-AS1, SMIM30,
SMIM35, SMIM7, SMNDC1, SMPD1, SMPD2, SMPDL3A, SMS, SMTN, SMUG1, SMURF1, SMURF2, SMYD3-AS1, SMYD4, SMYD5, SNAI1, SNAI3-AS1, SNAP23, SNAP29, SNAP47, SNAP91, SNAPC2, SNAPC3, SNAPIN, SNCG, SND1,
SNF8, SNHG1, SNHG10, SNHG12, SNHG15, SNHG16, SNHG17, SNHG19, SNHG20, SNHG25, SNHG29, SNHG3, SNHG32, SNHG4, SNHG7, SNHG8, SNIP1, SNORA16A, SNORA17A, SNORA21, SNORA24, SNORA26, SNORA49, SNORA50C, SNORA57,
SNORA74B, SNORA80E, SNORD101, SNORD104, SNORD114-14, SNORD114-15, SNORD118, SNORD12C, SNORD13, SNORD15A, SNORD25, SNORD26, SNORD27, SNORD3J, SNORD42B, SNORD43, SNORD45C, SNORD48, SNORD49A, SNORD54, SNORD55, SNORD59A, SNORD60, SNRNP200, SNRNP25,
SNRNP27, SNRNP70, SNRPA, SNRPA1, SNRPA1-DT, SNRPB, SNRPB2, SNRPC, SNRPD1, SNRPD3, SNRPE, SNRPF, SNRPF-DT, SNRPG, SNTB2, SNU13, SNW1, SNX1, SNX10, SNX11, SNX12, SNX14, SNX16, SNX17, SNX18,
SNX19, SNX24, SNX27, SNX29, SNX29P2, SNX3, SNX32, SNX33, SNX7, SOCS2, SOCS5, SOCS7, SOD1, SOD2, SON, SORBS1, SORT1, SOS1, SOST, SOWAHD, SOX13, SOX18, SOX2-OT, SOX6, SP1,
SP110, SP140, SP140L, SP2, SP5, SP6, SP8, SPACA5, SPACA6, SPACA6-AS1, SPAG1, SPAG17, SPAG4, SPAG7, SPAG8, SPAG9, SPAST, SPATA2, SPATA31G1, SPATA33, SPATA45, SPATC1L, SPATS2L, SPC25, SPCS1,
SPCS3, SPDL1, SPECC1L, SPECC1L-ADORA2A, SPEF2, SPG11, SPG21, SPHK1, SPHK2, SPICE1, SPIDR, SPINK4, SPINK5, SPIRE1, SPIRE2, SPNS1, SPOCK3, SPOPL, SPPL2A, SPPL2B, SPPL3, SPRY4, SPRYD4, SPSB1, SPSB3,
SPTAN1, SPTBN4, SPTLC1, SPTLC2, SPTY2D1, SQOR, SQSTM1, SRA1, SRBD1, SRC, SRCAP, SRCAP-AS1, SRD5A1, SRD5A3, SREBF1, SREBF2, SREK1IP1, SRFBP1, SRGAP3, SRGAP3-AS4, SRM, SRP14, SRP14-DT, SRP19, SRP54,
SRP68, SRP72, SRPK2, SRPRA, SRPRB, SRRD, SRRM1, SRRM2, SRRM5, SRSF1, SRSF10, SRSF11, SRSF2, SRSF3, SRSF4, SRSF5, SRSF6, SRSF7, SRSF9, SRXN1, SSBP1, SSBP4, SSC5D, SSH3, SSNA1,
SSR2, SSR4, SSU72, SSU72-AS1, ST13, ST20, ST20-MTHFS, ST3GAL2, ST3GAL3, ST7-AS1, ST7-OT4, ST7L, ST8SIA6, STAG3L3, STAG3L4, STAG3L5P, STAM2, STAMBP, STAP2, STAR, STARD10, STARD3, STARD3NL, STARD4, STARD7,
STAT1, STAT2, STAT4-AS1, STAU1, STAU2, STC2, STEEP1, STIL, STIMATE, STIMATE-MUSTN1, STING1, STIP1, STK10, STK11, STK11IP, STK17A, STK25, STK32C, STK36, STK40, STKLD1, STMN1, STMN3, STMP1, STN1,
STOM, STOML1, STOML2, STPG1, STRA6, STRADB, STRAP, STRBP, STRIP2, STRN, STT3B, STX10, STX16, STX16-NPEPL1, STX18, STX18-AS1, STX2, STX4, STX7, STXBP2, STXBP4, STYXL1, SUB1, SUCLG1, SUCLG2,
SUCLG2-DT, SUDS3, SUGCT, SUGCT-AS1, SUGP1, SUGT1, SUGT1-DT, SUGT1P4-STRA6LP, SUGT1P4-STRA6LP-CCDC180, SULT1A1, SULT1A2, SULT1C4, SULT6B1, SUMF2, SUMO2, SUMO2P12, SUN2, SUOX, SUPT16H, SUPT20H, SUPT4H1, SUPT5H, SUPT7L, SURF1, SURF2,
SUSD2, SUSD6, SWI5, SWT1, SYAP1, SYBU, SYCE3, SYF2, SYMPK, SYNE1, SYNGAP1, SYNGR4, SYNJ2BP, SYNJ2BP-COX16, SYNRG, SYPL1, SYPL1P2, SYS1, SYS1-DBNDD2, SYT12, SYT5, SYTL1, SYTL4, SYVN1, SZRD1,
SZT2, TAB3, TACC1, TACC3, TACO1, TADA2A, TADA3, TAF1, TAF10, TAF11, TAF12, TAF13, TAF1A, TAF1A-AS1, TAF1C, TAF1D, TAF1L, TAF2, TAF3, TAF5L, TAF6L, TAF7, TAF8, TAF9, TAFA5,
TAMALIN, TANGO6, TANK, TAOK1, TAOK3, TAPBP, TARBP2, TARS1, TARS2, TARS3, TAS1R1, TASOR2, TASP1, TATDN1, TATDN3, TBC1D10C, TBC1D12, TBC1D14, TBC1D15, TBC1D16, TBC1D19, TBC1D2, TBC1D22A, TBC1D23, TBC1D24,
TBC1D2B, TBC1D31, TBC1D32, TBCCD1, TBCD, TBCEL, TBCK, TBL1X, TBL1XR1, TBL3, TBP, TBPL1, TBX15, TBX6, TBXAS1, TCAF1, TCEA1, TCEA2, TCEANC2, TCF3, TCIM, TCIRG1, TCOF1, TCP1, TCP11L2,
TCTA, TDP1, TDP2, TDRD15, TDRD3, TDRKH, TDRKH-AS1, TECPR1, TEFM, TELO2, Telomerase-vert, TEN1, TEN1-CDK3, TENT2, TENT4A, TENT5A, TENT5B, TEPSIN, TERC, TERF2, TES, TESPA1, TEX11, TEX14, TEX2,
TEX30, TF, TFAM, TFAP2A, TFB1M, TFB2M, TFCP2, TFDP2, TFE3, TFEB, TFF1, TFF3, TFIP11, TFIP11-DT, TFPT, TFRC, TGFBR1, TGM2, TGOLN2, TGS1, THADA, THAP1, THAP10, THAP11, THAP2,
THAP3, THAP4, THAP6, THAP7, THAP7-AS1, THAP8, THAP9, THAP9-AS1, THBS1, THBS3, THBS3-AS1, THBS4, THEM4, THEM6, THEMIS2, THG1L, THOC1, THOC2, THOC3, THOC5, THOC7, THOP1, THRAP3, THSD4, THTPA,
THUMPD2, THUMPD3, THUMPD3-AS1, THYN1, TIA1, TIAL1, TICAM1, TIGD1, TIGD4, TIGD6, TIGD7, TIMCC, TIMM10B, TIMM13, TIMM17A, TIMM21, TIMM22, TIMM23, TIMM23B, TIMM29, TIMM44, TIMM8B, TIMMDC1, TIMP3, TINAGL1,
TINF2, TIPARP, TIPRL, TJP3, TK1, TKFC, TLCD2, TLE1, TLE4, TLE5, TLN1, TLR5, TM2D1, TM2D2, TM2D3, TM4SF19, TM7SF2, TM9SF1, TM9SF3, TM9SF4, TMA16, TMA7, TMBIM4, TMBIM6, TMC4,
TMC6, TMC8, TMCC3, TMCO1, TMED10, TMED4, TMED7, TMED7-TICAM2, TMED9, TMEM101, TMEM102, TMEM106B, TMEM107, TMEM11, TMEM11-DT, TMEM114, TMEM115, TMEM120A, TMEM126A, TMEM127, TMEM128, TMEM129, TMEM131, TMEM134, TMEM135,
TMEM138, TMEM139, TMEM141, TMEM143, TMEM144, TMEM147, TMEM147-AS1, TMEM150A, TMEM160, TMEM161A, TMEM161B, TMEM161B-DT, TMEM165, TMEM167B, TMEM168, TMEM170A, TMEM175, TMEM179B, TMEM181, TMEM183A, TMEM184A, TMEM186, TMEM198, TMEM198B, TMEM201,
TMEM203, TMEM204, TMEM208, TMEM209, TMEM214, TMEM218, TMEM221, TMEM222, TMEM230, TMEM231, TMEM232, TMEM234, TMEM242, TMEM245, TMEM248, TMEM25, TMEM253, TMEM258, TMEM259, TMEM260, TMEM266, TMEM267, TMEM275, TMEM278, TMEM30A-DT,
TMEM33, TMEM37, TMEM38A, TMEM39A, TMEM41A, TMEM41B, TMEM43, TMEM50B, TMEM53, TMEM59, TMEM64, TMEM68, TMEM69, TMEM70, TMEM72-AS1, TMEM79, TMEM86A, TMEM87A, TMEM87B, TMEM8B, TMEM94, TMEM9B, TMOD1, TMOD2, TMOD3,
TMPO, TMPO-AS1, TMPPE, TMPRSS4, TMPRSS7, TMSB4XP4, TMTC1, TMTC3, TMUB1, TMUB2, TMX2, TMX2-CTNND1, TNFAIP1, TNFRSF10A, TNFRSF10A-DT, TNFRSF10B, TNFRSF10D, TNFRSF19, TNFRSF1B, TNFSF14, TNFSF4, TNFSF9, TNIK, TNIP2, TNKS,
TNPO1, TNPO2, TNPO3, TNRC6A, TNRC6B, TNRC6C, TNS1, TNS2-AS1, TOB1, TOB1-AS1, TOB2, TOE1, TOGARAM1, TOM1L2, TOMM20, TOMM22, TOMM40, TOMM40L, TOMM6, TOMM7, TOMM70, TOP3A, TOP3B, TOR1A, TOR1AIP1,
TOR1AIP2, TOR1B, TOR2A, TOR3A, TOX2, TOX4, TP53, TP53BP1, TP53INP2, TPCN1, TPD52L2, TPD52L3, TPGS1, TPGS2, TPH2, TPI1, TPI1P2, TPK1, TPM1, TPM2, TPM3, TPMT, TPP2, TPR, TPRA1,
TPRKB, TPRN, TPRXL, TPX2, TRABD, TRAF3IP2-AS1, TRAF4, TRAF7, TRAK1, TRAK2, TRAM1L1, TRAP1, TRAPPC1, TRAPPC10, TRAPPC11, TRAPPC12, TRAPPC13, TRAPPC14, TRAPPC2, TRAPPC2B, TRAPPC2L, TRAPPC3, TRAPPC4, TRAPPC5, TRAPPC6B,
TRAPPC8, TRBV20-1, TRBV23-1, TRBV4-2, TRCR1, TRDMT1, TREM1, TRG-AS1, TRGJP1, TRGV7, TRIAP1, TRIB1, TRIB3, TRIM14, TRIM15, TRIM16, TRIM21, TRIM23, TRIM24, TRIM25, TRIM31, TRIM35, TRIM39, TRIM4, TRIM41,
TRIM44, TRIM46, TRIM56, TRIM6, TRIM61, TRIM62, TRIM67, TRIM69, TRIM7, TRIM9, TRIP10, TRIP11, TRIP12, TRIP13, TRIP4, TRIT1, TRMO, TRMT1, TRMT10A, TRMT11, TRMT112, TRMT13, TRMT1L, TRMT2A, TRMT44,
TRMT5, TRMT61B, TRMU, TRNAU1AP, TRNT1, TRPC4AP, TRPM4, TRPM7, TRPV3, TRUB1, TRUB2, TSACC, TSC1, TSC2, TSC22D1, TSC22D2, TSC22D3, TSEN15, TSEN54, TSG101, TSGA10, TSHZ1, TSHZ2, TSLIG1, TSLIG2,
TSLIG3B, TSN, TSNAX, TSNAX-DISC1, TSNAX-DT, TSNAXIP1, TSPAN10, TSPAN17, TSPAN32, TSPAN33, TSPAN4, TSPAN7, TSR1, TSR2, TSR3, TSSC4, TSSK6, TSTD2, TTBK1, TTBK2, TTC1, TTC12, TTC12-DT, TTC13, TTC14,
TTC14-DT, TTC16, TTC17, TTC19, TTC21A, TTC23L, TTC23L-AS1, TTC3, TTC31, TTC32, TTC33, TTC36-AS1, TTC39A, TTC4, TTC41P, TTC9C, TTF1, TTF2, TTI1, TTI2, TTK, TTLL1, TTLL11, TTLL12, TTLL5,
TTLL6, TTPAL, TTYH1, TTYH3, TUBA1B, TUBA3FP, TUBB2A, TUBB3, TUBB4B, TUBD1, TUBE1, TUBG1, TUBG2, TUBGCP2, TUBGCP4, TUBGCP6, TUFM, TUG1, TUT1, TUT4, TVP23B, TWF1, TWF2-DT, TWNK, TXK,
TXLNA, TXLNB, TXLNG, TXN, TXN2, TXNDC11, TXNDC15, TXNDC9, TXNL1, TXNL4A, TXNL4B, TXNRD1, TYK2, TYMP, TYSND1, TYW2, TYW5, TZMP1, U2AF1L4, U2AF2, U2SURP, U2SURP-AS1, U47924.2, UACA, UBA1,
UBA5, UBA52, UBA6, UBA6-DT, UBAC1, UBAC2, UBAC2-AS1, UBALD1, UBALD2, UBAP2, UBAP2L, UBB, UBC, UBE2B, UBE2D1, UBE2D3, UBE2D4, UBE2E1, UBE2G1, UBE2G2, UBE2J2, UBE2M, UBE2N, UBE2Q1, UBE2Q2P1,
UBE2QL1, UBE2S, UBE2T, UBE2V1, UBE2V1P4, UBE2V2, UBE2Z, UBE3B, UBE3C, UBE3D, UBE4A, UBE4B, UBFD1, UBIAD1, UBL5, UBL5P1, UBL7, UBL7-DT, UBN1, UBN2, UBP1, UBQLN1, UBQLN1-AS1, UBQLN4, UBR2,
UBR4, UBR7, UBTD2, UBXN1, UBXN11, UBXN2B, UBXN4, UBXN6, UBXN8, UCA1, UCHL3, UCHL5, UCK1, UCK2, UCKL1, UCP2, UEVLD, UFC1, UFD1, UFD1-AS1, UGDH, UGDH-AS1, UGGT1, UGGT2, UGT8,
UHRF2, UMAD1, UMPS, UNC13B, UNC13D, UNC45A, UNC50, UNK, UPF3A, UPF3B, UPK2, UPP1, UPP2, UPRT, UQCC1, UQCC3, UQCC4, UQCC6, UQCR10, UQCR11, UQCRB, UQCRB-AS1, UQCRC1, UQCRH, UQCRQ,
URAHP, URB1, URB2, URGCP, UROS, USB1, USE1, USF1, USO1, USP11, USP16, USP18, USP19, USP20, USP21, USP22, USP24, USP25, USP3, USP30, USP31, USP32, USP33, USP34, USP35,
USP36, USP37, USP38, USP38-DT, USP39, USP40, USP42, USP45, USP48, USP49, USP53, USP54, USP7, USP7P1, USP8, USP9X, USPL1, UST, UTP11, UTP15, UTP18, UTP23, UTP25, UTP3, UTP4,
UVRAG, UVSSA, UXT, VAMP1, VAMP4, VAMP7, VAMP8, VAPA, VARS1, VARS2, VASH2, VAT1, VCAN, VCF2, VCPIP1, VDAC1, VDAC2, VDAC3, VEZF1, VEZT, VGLL3, VIPAS39, VIRMA, VIRMA-DT, VKORC1,
VMA12, VMA22, VMP1, VOPP1, VPS11, VPS13A-AS1, VPS13B, VPS13B-DT, VPS13C, VPS13D, VPS16, VPS25, VPS26B, VPS26C, VPS28, VPS29, VPS33A, VPS35L, VPS36, VPS37A, VPS37C, VPS41, VPS45, VPS4B, VPS50,
VPS51, VPS52, VPS53, VPS54, VPS72, VPS9D1, VRK1, VRK3, VRTN, VSIG10, VTA1, VTI1A, VTI1B, VTN, VTRNA1-1, VTRNA1-2, VTRNA1-3, VWA7, VXN, WAC, WAPL, WAPL-DT, WARS1, WARS2-AS1, WAS,
WASF1, WASF2, WASH6P, WASHC2A, WASHC2C, WASHC2FP, WASHC3, WASHC4, WASHC5, WBP11, WBP2, WDFY2, WDPCP, WDR11, WDR11-DT, WDR13, WDR18, WDR24, WDR25, WDR3, WDR31, WDR33, WDR35, WDR35-DT, WDR36,
WDR37, WDR4, WDR43, WDR45, WDR45B, WDR46, WDR47, WDR48, WDR53, WDR54, WDR55, WDR59, WDR5B, WDR5B-DT, WDR6, WDR62, WDR7, WDR74, WDR81, WDR82, WDR83, WDR83OS, WDR87, WDR89, WDR90,
WDR91, WDSUB1, WDTC1, WEE1, WEE2-AS1, WFDC13, WFDC3, WFIKKN1, WHR1, WHSC1L2P, WIPF1, WIPF2, WIPI2, WIZ, WNK1, WNT10A, WNT5A, WRAP53, WRAP73, WRNIP1, WSB2, WTAP, WWC1, WWC2-AS1, WWOX,
WWP2, XAB2, XIST, XKR9, XNDC1N, XPNPEP1, XPNPEP3, XPO1, XPO4, XPO5, XPO6, XPO7, XPOT, XRCC1, XRCC3, XRCC6, XRN2, YAE1, YAE1-DT, YAP1, YARS1, YBEY, YBX3, YIF1A, YIF1B,
YIPF2, YIPF4, YIPF5, YIPF6, YIPF7, YJU2, YJU2B, YKT6, YME1L1, YOD1, YPEL3, YPEL5, YTHDC2, YTHDF2, YTHDF3, YWHAG, YWHAZ, YY1, Y_RNA, Z93241.1, Z93930.3, Z94721.1, Z97205.2, Z98884.1, Z99572.1,
Z99774.1, ZBED11, ZBED3-AS1, ZBED4, ZBED6, ZBED8L, ZBTB10, ZBTB11, ZBTB14, ZBTB17, ZBTB20, ZBTB20-AS1, ZBTB21, ZBTB26, ZBTB3, ZBTB34, ZBTB35, ZBTB37, ZBTB38, ZBTB4, ZBTB40, ZBTB43, ZBTB44, ZBTB45, ZBTB48,
ZBTB6, ZBTB7A, ZBTB8B, ZC2HC1C, ZC3H10, ZC3H11A, ZC3H12A, ZC3H13, ZC3H15, ZC3H3, ZC3H6, ZC3H7A, ZC3HAV1, ZC3HC1, ZCCHC17, ZCCHC2, ZCCHC4, ZCCHC7, ZCCHC8, ZCCHC9, ZCRB1, ZCWPW1, ZCWPW2, ZDHHC1, ZDHHC15,
ZDHHC16, ZDHHC17, ZDHHC1P1, ZDHHC21, ZDHHC3, ZDHHC4, ZDHHC5, ZDHHC6, ZDHHC7, ZDHHC8, ZEB2, ZER1, ZFAND2B, ZFAND5, ZFAND6, ZFAS1, ZFAT, ZFC3H1, ZFHX2, ZFHX3, ZFHX3-AS1, ZFHX4-AS1, ZFP1, ZFP14, ZFP30,
ZFP36, ZFP37, ZFP62, ZFP82, ZFP90, ZFP91, ZFPL1, ZFPM1, ZFR, ZFR2, ZFYVE1, ZFYVE19, ZFYVE21, ZFYVE27, ZFYVE28, ZGLP1, ZGPAT, ZGRF1, ZHX1, ZHX1-C8orf76, ZIK1, ZKSCAN2, ZKSCAN2-DT, ZKSCAN4, ZKSCAN5,
ZKSCAN8, ZMAT1, ZMAT3, ZMAT5, ZMIZ2, ZMPSTE24, ZMYM4, ZMYND11, ZMYND12, ZNF10, ZNF101, ZNF106, ZNF112, ZNF12, ZNF124, ZNF133, ZNF136, ZNF140, ZNF141, ZNF142, ZNF143, ZNF143-AS1, ZNF146, ZNF148, ZNF155,
ZNF16, ZNF160, ZNF165, ZNF169, ZNF17, ZNF175, ZNF18, ZNF180, ZNF181, ZNF182, ZNF184, ZNF189, ZNF19, ZNF195, ZNF2, ZNF200, ZNF202, ZNF205, ZNF207, ZNF211, ZNF212, ZNF213-AS1, ZNF214, ZNF215, ZNF219,
ZNF22-AS1, ZNF221, ZNF222, ZNF223, ZNF224, ZNF225, ZNF225-AS1, ZNF226, ZNF227, ZNF229, ZNF23, ZNF230, ZNF230-DT, ZNF233, ZNF234, ZNF235, ZNF236, ZNF236-DT, ZNF239, ZNF252P, ZNF252P-AS1, ZNF256, ZNF26, ZNF260, ZNF263,
ZNF264, ZNF268, ZNF271P, ZNF274, ZNF276, ZNF276-AS1, ZNF281, ZNF283, ZNF284, ZNF285, ZNF286A, ZNF292, ZNF3, ZNF30, ZNF302, ZNF304, ZNF311, ZNF317, ZNF318, ZNF319, ZNF32, ZNF320, ZNF322, ZNF324, ZNF326,
ZNF331, ZNF333, ZNF334, ZNF335, ZNF337, ZNF337-AS1, ZNF341-AS1, ZNF343, ZNF35, ZNF350, ZNF354A, ZNF354B, ZNF362, ZNF37A, ZNF37BP, ZNF383, ZNF384, ZNF385A, ZNF385D-AS1, ZNF391, ZNF394, ZNF396, ZNF397, ZNF398, ZNF407,
ZNF407-AS1, ZNF408, ZNF41, ZNF410, ZNF416, ZNF417, ZNF419, ZNF420, ZNF423, ZNF425, ZNF432, ZNF438, ZNF44, ZNF441, ZNF443, ZNF444, ZNF446, ZNF449, ZNF45, ZNF451, ZNF461, ZNF473, ZNF48, ZNF480, ZNF484,
ZNF485, ZNF487, ZNF490, ZNF500, ZNF501, ZNF503, ZNF511, ZNF511-PRAP1, ZNF512, ZNF513, ZNF514, ZNF518A, ZNF519, ZNF524, ZNF525, ZNF527, ZNF528, ZNF528-AS1, ZNF529, ZNF529-AS1, ZNF530, ZNF546, ZNF547, ZNF551, ZNF552,
ZNF554, ZNF557, ZNF559, ZNF559-ZNF177, ZNF561, ZNF561-AS1, ZNF564, ZNF565, ZNF566-AS1, ZNF567, ZNF568, ZNF569, ZNF56P, ZNF570, ZNF572, ZNF573, ZNF576, ZNF578, ZNF580, ZNF581, ZNF583, ZNF584, ZNF585A, ZNF585B, ZNF586,
ZNF587, ZNF587B, ZNF589, ZNF593, ZNF594, ZNF594-DT, ZNF596, ZNF597, ZNF599, ZNF605, ZNF610, ZNF611, ZNF614, ZNF615, ZNF616, ZNF619, ZNF622, ZNF623, ZNF627, ZNF629, ZNF638, ZNF639, ZNF646, ZNF649, ZNF652-AS1,
ZNF653, ZNF655, ZNF664, ZNF665, ZNF668, ZNF670, ZNF670-ZNF695, ZNF672, ZNF674, ZNF674-AS1, ZNF677, ZNF681, ZNF687, ZNF687-AS1, ZNF688, ZNF689, ZNF691, ZNF691-DT, ZNF696, ZNF700, ZNF702P, ZNF708, ZNF721, ZNF736, ZNF74,
ZNF740, ZNF746, ZNF747, ZNF747-DT, ZNF749, ZNF75A, ZNF75D, ZNF76, ZNF764, ZNF766, ZNF767P, ZNF768, ZNF77, ZNF770, ZNF775, ZNF776, ZNF780A, ZNF780B, ZNF781, ZNF782, ZNF785, ZNF787, ZNF79, ZNF790, ZNF790-AS1,
ZNF791, ZNF800, ZNF804B, ZNF805, ZNF808, ZNF821, ZNF823, ZNF827, ZNF83, ZNF836, ZNF837, ZNF839, ZNF84, ZNF84-DT, ZNF841, ZNF862, ZNF875, ZNF880, ZNF891, ZNF90, ZNFX1, ZNHIT1, ZNHIT2, ZNHIT3, ZNHIT6,
ZNRD2, ZNRF2, ZNRF3, ZPLD2P, ZRANB2, ZRANB2-DT, ZRANB3, ZSCAN12, ZSCAN16, ZSCAN16-AS1, ZSCAN18, ZSCAN20, ZSCAN21, ZSCAN22, ZSCAN25, ZSCAN29, ZSCAN30, ZSCAN31, ZSCAN5A, ZSCAN5A-AS1, ZSCAN9, ZSWIM3, ZSWIM7, ZSWIM8, ZSWIM9,
ZW10, ZWILCH, ZXDC, ZYX, ZZZ3
